PA-TU-8902
Homo sapiens, Harmonizome dataset COSMIC Cell Line Gene Mutation Profiles

Set type: cell line
Association: gene-cell line associations by mutation of gene in cell line
Measurement: gene mutation by data aggregation

Genes (514):
ABCA13, ABCC1, ABCF1, ABCF2, ACAD9, ACSBG1, ACSM3, ADAM12, ADAMTS2, ADAMTS8, ADAT1, ADGRE2, ADGRE5, ADGRF5, ADIG, ADIPOQ, ADPRHL1, AGT, AGTR2, AKAP8, ALMS1, AMPD1, ANKRD22, ANO3, ANXA2,
APC, APCDD1, APLP1, APOB, ARAP3, ARC, ARGFX, ARHGEF15, ARHGEF17, ARL8B, ASNSD1, ASPRV1, ATAD3B, ATR, ATRN, AXL, BANK1, BDP1, BICC1, BNC1, C7, CACNA1A, CACNA1B, CACNA1H, CACNA2D4,
CACNG1, CACNG5, CALHM4, CAMK2N2, CAPG, CAPN9, CAPNS1, CARMIL1, CC2D2A, CCDC136, CCDC144A, CCDC180, CCDC7, CCDC73, CCDC80, CCKAR, CCL21, CD101, CD93, CDCP1, CDH11, CDH26, CDKAL1, CDO1, CDR2L,
CEMIP, CENPE, CEP164, CEP57, CES1, CFAP44, CHTF18, CIT, CLCNKB, CLMN, CNTNAP4, COASY, COL22A1, COL27A1, COL5A3, COL6A5, CPB2, CPEB4, CRIPAK, CSMD1, CSMD2, CYP24A1, CYP26B1, CYP7B1, DAB2,
DAPK1, DCHS2, DCUN1D2, DDX46, DDX49, DENND1B, DHX34, DMBT1, DNAAF1, DNAAF4, DNAH10, DNAH8, DNAI1, DNM3, DONSON, DOP1A, DPYSL3, DRC11, DSCAML1, DUSP19, EBF1, EDARADD, EFCAB3, EGFL8, EIF4A1,
EIF4G1, ELAC2, ELAVL3, ELMO3, ENPEP, EP300, EPHA3, EPHA8, EPPIN, EPPK1, ESCO2, ETV1, EVC2, EVI5, EXT2, EYA4, FAM131A, FAT3, FBRS, FCGBP, FGFR3, FHL5, FLT4, FMN1, FMN2,
FMNL2, FOXR1, FRMD3, FZD1, GAB2, GABARAPL3, GALNT16, GBP7, GEM, GJB5, GLA, GLB1L3, GLG1, GLT6D1, GLYAT, GNAT3, GPC3, GPR61, GPR87, GPRIN2, GRB10, GRIN2A, GRM5, GRTP1, GSAP,
GTF3C5, HAUS6, HBS1L, HEATR5A, HIF1A, HLA-DOA, HLA-DQA1, HNRNPA1, HOXC4, HTRA3, HTT, HYOU1, IBA57, IFI16, IFT88, IGDCC3, IGF1R, IGSF3, IL16, IL17RA, INSYN2A, IQSEC3, IRAK3, ISG20L2, ITPR2,
JAK3, JMY, KCTD5, KDM3B, KHDRBS2, KIF26B, KIF4B, KIR2DL3, KLHL41, KMT2C, KRAS, KRT76, KRT78, KRTAP26-1, KRTAP29-1, KRTAP4-16, LACTB2, LCN10, LIMCH1, LONRF1, LRFN2, LRFN5, LRP1B, LRP4, LRRC24,
LRRC4B, LRRC63, LRRIQ1, LRRTM4, LSR, LTBP4, LUZP4, LYRM7, MAGED1, MAGI3, MAGOHB, MAN2A1, MAP4K4, MAPK7, MBD5, MCM3, MED13L, MED30, MGAT4B, MGP, MKI67, MPDZ, MPZL2, MS4A18, MSMP,
MSR1, MTO1, MTRR, MUC12, MUC16, MUC4, MUC5AC, MUC5B, MYCBPAP, MYEF2, MYLK3, MYO7A, MYOM1, MYPN, NAV2, NBPF10, NCOA2, NCSTN, NECTIN1, NEFM, NEO1, NFXL1, NLRP9, NOTCH2, NPBWR1,
NPHS1, NPHS2, NR5A1, NRXN2, NT5C1A, NTRK2, NUDT17, NUP37, OBSCN, OCRL, OR10AG1, OR10H1, OR10J5, OR11L1, OR13C8, OR1D2, OR1S1, OR2AG2, OR2F1, OR2T33, OR4C12, OR51D1, OR51F1, OR52N4, OR5J2,
OR6C4, OR6K3, OR8B3, OR8D1, ORC4, OSBPL8, P2RY6, PADI2, PAPOLB, PAPSS2, PARP8, PBRM1, PBX1, PCDH15, PCDHA13, PCDHA4, PCDHB1, PCDHB10, PCDHB4, PCDHGA8, PCED1A, PCED1B, PCSK5, PCSK6, PCSK7,
PDE6D, PDZD8, PEG3, PENK, PGRMC2, PHRF1, PIBF1, PIH1D1, PIN1, PIWIL1, PLCZ1, PLEKHA5, PLEKHA8, PLPP7, PLXNA2, PNLIPRP1, PNMA5, POP1, PPFIA4, PPFIBP2, PPP1R12A, PPP1R3A, PPP2R2D, PPP3CB, PRDM7,
PRKAG3, PROS1, PRRX1, PRSS23, PRUNE2, PTCH1, PTPRT, PTRH2, PURG, PZP, RAG1, RALGAPA1, RALGAPA2, RANBP9, RECQL5, RELN, RERE, RIF1, RIMBP3, RIMS2, RLIM, RNF32, RNGTT, RNLS, RPGR,
RPH3AL, RPL14, RYR2, RYR3, SALL2, SCAMP2, SCIN, SCN10A, SDCBP2, SEMA5B, SENP1, SERPINB10, SGCD, SH3PXD2A, SIN3A, SIRT7, SKA2P1, SKIL, SLC12A1, SLC13A4, SLC15A5, SLC22A14, SLC22A25, SLC25A39, SLC26A6,
SLC34A1, SLC35H1, SLC4A8, SLC6A13, SLC6A16, SLC6A20, SLC7A11, SLC7A8, SMURF1, SNX19, SON, SORCS3, SPAG9, SPARC, SPCS1, SPEF2, SPINK5, SPO11, SPTA1, SSBP3, STMN2, STRADA, SVIL, TACR2, TAF8,
TAPT1, TAS1R2, TAS2R38, TATDN1, TBX10, TBX3, TCHH, TCP11L2, TEKT4, TEP1, TEX2, TFRC, TGM4, TJP1, TM7SF3, TMCO4, TMEM169, TMEM174, TMEM196, TMEM71, TMPPE, TMPRSS11D, TNFRSF11B, TNFRSF21, TNR,
TNRC6A, TP53, TP53I13, TRAF7, TREX1, TRIM34, TRIM49C, TRIM6-TRIM34, TRIP10, TSHZ3, TTC16, TTC24, TTC6, TTLL13, TTN, TUBA1B, TYRP1, UBL7, UGCG, UGT2A1, UNC119, UNC5B, UNK, USE1, USH2A,
UTRN, VCAN, VCF2, VIPR2, VPS13B, VWF, WDR11, WFDC6, WNT3, XRRA1, ZBTB11, ZC3H13, ZFP30, ZFP91, ZFP91-CNTF, ZIM2, ZMIZ2, ZMPSTE24, ZMYM2, ZNF132, ZNF141, ZNF208, ZNF254, ZNF266, ZNF283,
ZNF430, ZNF479, ZNF548, ZNF565, ZNF69, ZNF729, ZNF777, ZNF844, ZNF878, ZNF879, ZSCAN12, ZSCAN20, ZSWIM5, ZSWIM6
